Set: HP_UNCONJUGATED_HYPERBILIRUBINEMIA
Species: Homo sapiens
Database: MSigDB 2026.2.Hs, Human Phenotype Ontology
Description: Unconjugated hyperbilirubinemia. An increased amount of unconjugated (indirect) bilurubin in the blood. [https://orcid.org/0000-0002-0736-9199]
Exact source: HP:0008282

Members (23):
PAX8, HBB, PIGA, FOXE1, GATA1, KLF1, NKX2-1, SLC30A10, RNU6ATAC, UGT1A1, KMT2D, SLC4A1, PKLR, SLC26A4, SLC10A1, RHAG, G6PD, TSHR, FARSB, NKX2-5, CASK, UROS, GPI
